# protein localization to microtubule

Organism: Mus musculus
Source: miEAA, miRPathDB GO Biological process mature

microRNAs (4):
- mmu-miR-466o-5p
- mmu-miR-1306-5p
- mmu-miR-466b-5p
- mmu-miR-466c-5p
